Gene list: PMC3564263-msb201265-s7.xls-Down-regulated genes-Intracellular Protein Transport
Species: Homo sapiens
Database: Enrichr library Rummagene signatures
Study: PMC3564263
Set type: gene sets mined from supplementary tables of open-access papers
Resource: https://rummagene.com/

Labelled down (58):
- AAAS (aladin WD repeat nucleoporin)
- ACTB (actin beta)
- ACTR2 (actin related protein 2)
- ALS2 (alsin Rho guanine nucleotide exchange factor ALS2)
- AP2A2 (adaptor related protein complex 2 subunit alpha 2)
- AP3M1 (adaptor related protein complex 3 subunit mu 1)
- ARF1 (ARF GTPase 1)
- BCAP29 (B cell receptor associated protein 29)
- CHM (CHM Rab escort protein)
- COG6 (component of oligomeric golgi complex 6)
- COPG1 (coat protein complex I subunit gamma 1)
- CORO1B (coronin 1B)
- CORO1C (coronin 1C)
- DYNC1LI2 (dynein cytoplasmic 1 light intermediate chain 2)
- EHD1 (EH domain containing 1)
- GAB1 (GRB2 associated binding protein 1)
- GLG1 (golgi glycoprotein 1)
- HK2 (hexokinase 2)
- KDELR2 (KDEL endoplasmic reticulum protein retention receptor 2)
- KIF15 (kinesin family member 15)
- KIF20A (kinesin family member 20A)
- KPNB1 (karyopherin subunit beta 1)
- LRPPRC (leucine rich pentatricopeptide repeat containing)
- MYH9 (myosin heavy chain 9)
- MYO1B (myosin IB)
- NUP155 (nucleoporin 155)
- NUTF2 (nuclear transport factor 2)
- NVL (nuclear VCP like)
- PCBP1 (poly(rC) binding protein 1)
- PCNT (pericentrin)
- PEX1 (peroxisomal biogenesis factor 1)
- PIM1 (Pim-1 proto-oncogene, serine/threonine kinase)
- PPIB (peptidylprolyl isomerase B)
- PPIC (peptidylprolyl isomerase C)
- PTPN13 (protein tyrosine phosphatase non-receptor type 13)
- PTPN2 (protein tyrosine phosphatase non-receptor type 2)
- RAB12 (RAB12, member RAS oncogene family)
- RAB29 (RAB29, member RAS oncogene family)
- RACK1 (receptor for activated C kinase 1)
- RAN (RAN, member RAS oncogene family)
- RANBP2 (RAN binding protein 2)
- RAP1A (RAP1A, member of RAS oncogene family)
- RCC2 (regulator of chromosome condensation 2)
- RIMS3 (regulating synaptic membrane exocytosis 3)
- SCAP (SREBF chaperone)
- SNX30 (sorting nexin family member 30)
- SNX5 (sorting nexin 5)
- SSR4 (signal sequence receptor subunit 4)
- STXBP2 (syntaxin binding protein 2)
- TBC1D9 (TBC1 domain family member 9)
- TNPO2 (transportin 2)
- TRIM28 (tripartite motif containing 28)
- TRIM39 (tripartite motif containing 39)
- TRIM8 (tripartite motif containing 8)
- VPS11 (VPS11 core subunit of CORVET and HOPS complexes)
- VRK1 (VRK serine/threonine kinase 1)
- WDFY1 (WD repeat and FYVE domain containing 1)
- YKT6 (YKT6 vesicular SNARE protein)
